# MesenchymalStemCells_Rider08_21genes

Organism: Homo sapiens
Source: GeneSigDB
Tissue: Mesenchymal Stem Cells
Study organism: Human
Platform: RT-PCR
Source paper: PMID 18356575, Table1b1

Table 1. Stem cell self-renewal and maintenance gene expression in bone marrow-derived mesenchymal stem cells (BMSCs) and adipose-derived mesenchymal stem cells18 of which were in the AMSCs  including the important positive regulators of the Wnt pathway FRAT1 and the Wnt receptor Frizzled 1; the cell cycle regulators FGF2  Myc  CDC42  and cyclin D2; and the self renewal markers Myst1 and HSPA9b; No significantly different expressiona Columns under “No significantly different expression†indicate genes that are not significantly differently expressed in either population.

Genes (19):
- ABCG2 (ATP binding cassette subfamily G member 2 (JR blood group))
- ADAR (adenosine deaminase RNA specific)
- APC (APC regulator of Wnt signaling pathway)
- AXIN1 (axin 1)
- BMP1 (bone morphogenetic protein 1)
- BTRC (beta-transducin repeat containing E3 ubiquitin protein ligase)
- CCNA2 (cyclin A2)
- CCND1 (cyclin D1)
- CCNE1 (cyclin E1)
- EP300 (EP300 lysine acetyltransferase)
- FGF1 (fibroblast growth factor 1)
- FGFR1 (fibroblast growth factor receptor 1)
- GJB1 (gap junction protein beta 1)
- ISL1 (ISL LIM homeobox 1)
- KAT7 (lysine acetyltransferase 7)
- NOTCH1 (notch receptor 1)
- NUMB (NUMB endocytic adaptor protein)
- PARD6A (par-6 family cell polarity regulator alpha)
- RB1 (RB transcriptional corepressor 1)
